Organism: Homo sapiens
Source: Harmonizome dataset GO Biological Process Annotations 2015
Set type: biological process

Genes (66):
- AFMID (arylformamidase)
- ALDOB (aldolase, fructose-bisphosphate B)
- ASPDH (aspartate dehydrogenase domain containing)
- COQ2 (coenzyme Q2, polyprenyltransferase)
- COQ3 (coenzyme Q3, methyltransferase)
- COQ4 (coenzyme Q4)
- COQ5 (coenzyme Q5, methyltransferase)
- COQ6 (coenzyme Q6, monooxygenase)
- COQ7 (coenzyme Q7, hydroxylase)
- COQ8A (coenzyme Q8A)
- COQ9 (coenzyme Q9)
- CYB5R4 (cytochrome b5 reductase 4)
- DCXR (dicarbonyl and L-xylulose reductase)
- FDXR (ferredoxin reductase)
- FMO1 (flavin containing dimethylaniline monoxygenase 1)
- FMO2 (flavin containing dimethylaniline monoxygenase 2)
- G6PD (glucose-6-phosphate dehydrogenase)
- GCK (glucokinase)
- GLYR1 (glyoxylate reductase 1 homolog)
- GPD1 (glycerol-3-phosphate dehydrogenase 1)
- GPD1L (glycerol-3-phosphate dehydrogenase 1 like)
- H6PD (hexose-6-phosphate dehydrogenase/glucose 1-dehydrogenase)
- HAAO (3-hydroxyanthranilate 3,4-dioxygenase)
- HIBADH (3-hydroxyisobutyrate dehydrogenase)
- HMGCR (3-hydroxy-3-methylglutaryl-CoA reductase)
- IDH1 (isocitrate dehydrogenase (NADP(+)) 1)
- IDH3B (isocitrate dehydrogenase (NAD(+)) 3 non-catalytic subunit beta)
- KCNAB2 (potassium voltage-gated channel subfamily A regulatory beta subunit 2)
- KMO (kynurenine 3-monooxygenase)
- KYNU (kynureninase)
- LDHB (lactate dehydrogenase B)
- MDH1 (malate dehydrogenase 1)
- MDH2 (malate dehydrogenase 2)
- ME1 (malic enzyme 1)
- NADK (NAD kinase)
- NADK2 (NAD kinase 2, mitochondrial)
- NADSYN1 (NAD synthetase 1)
- NAMPT (nicotinamide phosphoribosyltransferase)
- NAPRT (nicotinate phosphoribosyltransferase)
- NAXD (NAD(P)HX dehydratase)
- NAXE (NAD(P)HX epimerase)
- NMNAT1 (nicotinamide nucleotide adenylyltransferase 1)
- NMNAT2 (nicotinamide nucleotide adenylyltransferase 2)
- NMNAT3 (nicotinamide nucleotide adenylyltransferase 3)
- NMRK1 (nicotinamide riboside kinase 1)
- NMRK2 (nicotinamide riboside kinase 2)
- NOX1 (NADPH oxidase 1)
- NUDT12 (nudix hydrolase 12)
- OGDH (oxoglutarate dehydrogenase)
- PCK2 (phosphoenolpyruvate carboxykinase 2, mitochondrial)
- PDSS1 (decaprenyl diphosphate synthase subunit 1)
- PDSS2 (decaprenyl diphosphate synthase subunit 2)
- PGD (phosphogluconate dehydrogenase)
- PGLS (6-phosphogluconolactonase)
- PNP (purine nucleoside phosphorylase)
- PTGIS (prostaglandin I2 synthase)
- PTGS2 (prostaglandin-endoperoxide synthase 2)
- QPRT (quinolinate phosphoribosyltransferase)
- RPE (ribulose-5-phosphate-3-epimerase)
- RPEL1 (ribulose-5-phosphate-3-epimerase like 1)
- RPIA (ribose 5-phosphate isomerase A)
- TALDO1 (transaldolase 1)
- TKT (transketolase)
- TP53I3 (tumor protein p53 inducible protein 3)
- TPI1 (triosephosphate isomerase 1)
- UBIAD1 (UbiA prenyltransferase domain containing 1)

Set: oxidoreduction coenzyme metabolic process
The chemical reactions and pathways involving coenzymes that are required, in addition to an enzyme and a substrate, for an oxidoreductase reaction to proceed. (Gene Ontology, GO_0006733)
Link: http://amigo.geneontology.org/amigo/term/GO:0006733
